Gene set: GOBP_RIBOSOME_ASSEMBLY
Species: Mus musculus
Database: MSigDB 2026.2.Mm, GO biological process
Description: ribosome assembly
Exact source: GO:0042255

Members (70):
Abt1, Bop1, Brix1, C1qbp, Ddx28, Ddx3x, Dhx29, Dhx30, Dhx37, Efl1, Eif2a, Eif5, Eif5b, Eif6, Eral1, Fastkd2, Fau, Gtpbp10, Gtpbp6, Gtpbp8, Malsu1, Mcat, Mdn1, Mettl15, Mettl17,
Mpv17l2, Mrm2, Mrm3, Mrps2, Mrto4, mt-Rnr1, mt-Rnr2, Mterf3, Mterf4, Mtg1, Mtg2, Ndufab1, Ngrn, Nip7, Noa1, Nop2, Nop53, Nsun2, Nsun4, Prkdc, Pwp2, Rbfa, Rcc1l, Rpf2, Rpl10l,
Rpl11, Rpl24, Rpl38, Rpl5, Rps10, Rps14, Rps15, Rps19, Rps25, Rps28, Rps6, Rpsa, Rrp7a, Rrs1, Sbds, Surf6, Tfb1m, Tufm, Xrcc5, Zfp574
